Organism: Canis lupus familiaris
Source: Gene Ontology annotations
Aspect: biological process
Evidence codes: IEA electronic annotation

Genes annotated directly (1):
- TFAP2C (transcription factor AP-2 gamma): involved in, IEA

GO term: morula formation
The initial formation of a spherical embryonic mass of blastomeres formed before the blastula and resulting from cleavage of the fertilized ovum.
Identifier: GO:0140001
Parent terms: is a anatomical structure formation involved in morphogenesis
